Therapeutic Target Database, clinical trial target

Drugs by highest clinical status
Phase 3: Ociperlimab; AB154
Phase 2: GSK4428859
Phase 1/2: Rilvegostomig
Phase 1: ASP8374 (antagonist); SEA-TGT; COM902; M6223

Function: Binds with high affinity to the poliovirus receptor (PVR) which causes increased secretion of IL10 and decreased secretion of IL12B and suppresses T-cell activation by promoting the generation of mature immunoregulatory dendritic cells.
Synonyms: VSTM3; VSIG9; V-set and transmembrane domain-containing protein 3; T-cell immunoreceptor with Ig and ITIM domains
Gene: TIGIT
Target: V-set and immunoglobulin domain-containing protein 9 (TIGIT)
